CREB1 15753290 CHIPCHIP HEK293T HUMAN
Homo sapiens, ChEA3, literature ChIP-seq library

Content: genes bound by the factor in one published ChIP-seq study

Putative targets (819):
BRMS1L, KDM5A, ZFP37, SNORD55, HSP90AB1, NFKBIL1, MRPS18C, GTF2F1, NUF2, RPS5, ABT1, GLI3, CKS1B, PAFAH2, HSPH1, MAPKAPK5, PRPF38B, NARF, ELP2, RABAC1, AKAP8L, SCNM1, PRMT5, CPD, MRM3,
TMUB2, CDK5RAP3, MARK3, AAGAB, NUBPL, PCDH10, TAF11, SF3B5, RSPH1, UBE4A, CCNA2, RPL28, PPAN, PICK1, CSTF2T, FBXW2, ING3, EHD4, OGFOD1, CBR4, RAB5B, FAM216A, NDUFA6, HLTF, SNX22,
TMA7, OXSM, AGGF1, AK2, PRKRIP1, SSR3, GTF2H3, WASHC5, HNRNPA2B1, MRPS14, COPS8, NELFE, PAK1IP1, NPRL2, TAX1BP1, LSG1, RNF7, ZNF564, SRSF5, ACO2, NFS1, CLCN3, BTRC, PPM1D, MRPS18B,
SF3B4, MTMR4, METTL1, RAB7A, AIMP1, WTAP, DDX49, MAP3K7, CDC45, TMBIM6, MRPL46, PSME3, SKAP2, SDHC, TCERG1, VNN3P, UTP23, FAU, UTP3, AKAP8, CNOT3, PAAF1, CENPA, H2BC11, GRWD1,
NANS, COPS3, APEX1, NFKBIB, TSEN34, STX18, DCLRE1B, PRCC, MRPL24, ZNF502, HNRNPH3, ZSCAN5A, GTF3C1, NIT1, TBC1D17, TFCP2, POLR3E, IFT57, H2AC15, STAG3L4, MIS18BP1, LEMD3, FOXD1, PRDX5, NUP54,
GUF1, EFCAB14, IARS1, PRKN, CCT6B, CREM, MTR, PSEN1, SLC30A9, ZBTB5, ACAD8, SEPTIN7, ZCRB1, UBE2H, ZNF76, OSBP, LRRN1, AREL1, SLC35A2, QPCTL, PRPF4, ATG9A, KLHL28, AVPI1, POLR1A,
USF1, RBM22, SEL1L, NUFIP1, TPR, TNFAIP1, ZNF155, FFAR2, PLPBP, RASSF1, THRAP3, RPRD1A, ZNF10, PRMT1, TTC1, H4C12, COG5, TARBP2, ZNF593, RPS20, CCDC86, RBM7, POGLUT2, RNGTT, IQCC,
TTI2, IFT43, HNRNPA1, PSMC3, NUP98, GTF2F2, RARB, PLK4, CAPG, SMC4, KIF2C, TOMM70, CFAP263, RBM42, USP36, RANGAP1, STXBP3, XRCC6, SAP30BP, BRCA1, FHIP1B, NAA40, SNAPC5, TRAPPC3, ANAPC10,
IFT27, BIN3, CBX5, FBXO28, PDHA1, IDH3G, SMARCAD1, MRPS33, LHX1, PWP1, KAT7, CAAP1, PLAA, PSMD8, INTS7, TLN1, SEC22B, EIF2B4, RPS19, MAPK7, GBF1, TESK2, EIF3I, ANKRD13C, ZBTB48,
SUPT5H, DNAJB9, BRCA2, TXNL1, MRPS12, UBE2N, H3C2, PDE6D, RNF44, SERF2, ACOX3, SRA1, NDUFA7, SART3, LRRFIP1, TMEM208, RPS13, PRPS1, ZNF331, ZPR1, RTN4, H2AC18, STAMBP, CDC25A, MRPL2,
RPL39, ZNF302, ZNF576, RBM6, OSGEP, ATP6V1E1, WDR37, PMVK, ERCC5, LSM3, SRSF11, DNAJB11, HMGB2, THAP2, ZNF184, CCDC15, SDF2, BTG1, AMPD1, CYP26A1, VPS52, RPS28, ZNF224, SYNJ1, HMGCR,
SPATA2, KIF14, CYB561D2, MTF1, WBP4, NARS2, ZNF230, CCDC47, DERL1, ELOVL5, SNX1, UCHL5, DMTF1, RUVBL1, SP2, RECQL5, RSBN1, MRPS21, ABCB8, ATG4B, FDPS, EMD, NOAZFP, AP3M1, VPS37B,
GOSR1, CPE, STK16, ANKRD49, IDI1, TRMT1, SQOR, FBXO8, ZKSCAN5, UXT, NR2E1, ETV3, TMEM143, MRPL49, ZNF189, CEP57, KAT5, PPP1R15B, SON, KIF20A, WHR1, TADA1, DDX28, PTH2, HIRIP3,
CWF19L1, IGHMBP2, KLF9, FYCO1, CENPE, NME1, ING4, C1D, HSPA13, CFAP68, MCM6, RPS21, TRMT112, ADPRS, TYW2, PUS3, TMEM147, PITPNB, AUP1, GNL1, UMPS, TRAPPC2B, CMSS1, UBN1, EMG1,
PKN2, RPS29, WDR4, HAUS2, SREBF2, MRPL18, GHITM, TRIM26, TUT1, VPS18, CCDC25, H4C8, GABPA, ANKZF1, PSMD7, HINT3, COX14, LUC7L, HYAL3, ZNF221, CLDN18, GOLGA5, SC5D, RPSA, ETNK1,
DLX2, EXOC4, CWC25, GTF2H1, TM9SF4, TRIP11, TRS-TGA4-1, KLHL18, APTX, C11orf71, SF3B2, ALG2, IFRD1, MYNN, SLC5A6, ZNF146, CCNT1, H4C2, FBXO24, MOCS3, GTPBP4, ADAT1, SLC35B1, QTRT2, BCL6,
MRPS15, NR6A1, ST13, AFTPH, SPRTN, CNOT9, PLEKHB2, MBD4, TFRC, C1orf35, RFC2, FOXRED1, SNRPA, H4C11, DNAJB12, NUDT21, CALM2, ARHGEF7, EIF1AD, CIAO2A, CLK1, TOMM6, TOP1, SMARCA5, SLC35A5,
RMDN3, PPP1R1A, RAB21, SUPV3L1, SNX5, ZNF180, CLTRN, USP2, TBP, RAB5A, RMND1, RCC1, DHX36, TSLIG2, ZNRD2, TSC22D2, MRPS30, CCT6A, MON1B, VPS45, ATP5F1B, GSTCD, ELK1, NUDT2, ENSA,
SERBP1, MAP1A, VPS4B, MSMO1, LMTK2, CHP1, HSD17B7, SPHK2, RBBP4, FANCD2, CROT, TAF2, UBE2T, SDHAF3, ZNF26, MDH1, MZF1, VMP1, GPATCH2L, CEP290, TXNDC9, CMC2, ZNF589, ARG2, PHF5A,
DIS3, PSMB5, NRDC, ATM, PPARD, STT3A, BCLAF1, NCBP2, MTHFSD, ZNF133, VPS4A, SUGT1, AP4B1, TPT1, PEX12, NDUFB6, PMAIP1, LAMTOR5, SLC25A3, NR4A3, NFYA, H2AC17, GPANK1, OTUB2, ZNF75A,
ADK, H2AC25, RPL10, XRCC2, GTF2E1, CCNH, RFT1, FOXC1, HIKESHI, MAP9, POLB, B4GALT3, CDC5L, NIFK, NAT10, PMS2, NDC80, RNU1-2, MAN1B1, TRMT61B, ORC5, NUDC, EIF2S3, USP1, H3C1,
H4C14, COPS7B, CNDP2, PSMC4, H2BC17, ZNF263, BYSL, ZNF17, BNIP3L, CIAO1, AP2A1, NPHP1, RBM39, KPTN, DCTN4, RLF, UBE2B, NDC1, LGMN, PMS1, R3HDM1, NDUFV1, KPNB1, ANKRA2, UBE2V1,
SLC25A19, DCP1A, GDAP2, C19orf44, ALS2, EIF5, MAGOH, ZNF503, CHMP4A, RBM15, HBS1L, RAD51, DNPEP, ZNF337, SNORD43, GOT1, SEC22A, MEPCE, ZNF426, BCAS2, TGOLN2, COQ5, SRP54, IFT122, ZDHHC3,
SRSF2, TFB2M, VMA22, PIK3R3, ASF1B, UBQLN1, MRPL4, PQBP1, RPL31, AP2B1, GMPPB, CALU, PSME3IP1, PSMB1, PSMA5, UFSP2, COPB2, CSTF1, RPS14, EXOSC9, AP2S1, RPS6KA5, NCBP1, PPP6C, KRR1,
IFNGR1, CEBPZ, SSBP1, SKIC8, RAB11B, PIGF, NFE2L1, APBB3, USP5, CACYBP, H2AC11, POLE3, LRRC40, CCP110, SENP2, BCL2L2, RPL5, ESYT1, BUB3, COPB1, ACTR5, RBM18, CD55, WDR48, TMEM115,
HADH, SLC31A1, ZNF174, ATAT1, TIMM13, SRP19, TFE3, RAB3A, STEEP1, KHDC4, H2AC7, BAG6, POLR2K, NDUFV3, SNORD60, MVD, DDX41, RBM23, RFC3, MRPS27, NAPA, SECISBP2, RRM1, MRPL51, CCDC90B,
HDAC6, DTL, RWDD1, TPP2, GTPBP3, TPP1, BCKDHB, ZNF335, KIF18A, PSMD10, MRPS28, FYRD1, MED27, POLA1, RO60, PRC1, AAMP, GPALPP1, XRN2, PPP4R3A, RPL12, DHDDS, KIF15, AASS, MYH10,
PI4K2A, ZNF79, FHIT, ZNF324, COPS7A, TRMT13, ABITRAM, ATP5MK, RMI1, BET1, HSP90B1, ISL2, SPCS2, DDX10, SNRPD2, SUMO1, INVS, SLC39A9, OTC, ISOC2, DLD, U2AF1, UTP14A, GNAI3, TXNL4B,
SLC26A6, SSR2, RIOK1, UBAP1, PABIR1, POLG, DCAF13, RPS18, HNRNPC, ATF6, RPL18A, PMS2P1, LDAH, GLA, CKS2, H3-3B, TOPBP1, CXXC1, RPA2, PCNP, TSPYL4, ACBD3, MMUT, TMF1, FBXO38,
KNL1, BRF2, NECAP1, DPM1, RPL37, PRORP, MRPL37, TIMM10B, IFRD2, SH3GL2, MIS12, HAGHL, ZSCAN18, NRAS, PPP1R11, TBC1D23, GTPBP1, PCNA, RNF40, ZNF25, NAGK, PRPF8, PNKP, LOXL3, ZNF225,
PPP1R12B, NBR1, POLR1H, CDC23, MASTL, PRR3, SULT1A3, SKIC2, EIF2B1, OGDH, HSPA5, SETDB2, MED23, MED20, PRPF31, CCDC59, H2BC15, SRPRB, USPL1, ZNF277, DBT, ARMCX3, GTSE1, HNRNPDL, RABGEF1,
RPL18, INPP5K, TIMM44, UQCRB, SARS2, ZSCAN32, BLOC1S6, AHCYL1, OPA3, BSDC1, AATF, CHMP1B, ATP6V0A1, SRPRA, ORC6, STRAP, NPAT, PHB2, GEMIN8, RNF141, KLHL7, EIF3K, EXO1, INTS9, NBR2,
TSG101, ZNF222, SAT1, TUBGCP6, BRD1, ACTR1A, MLF1, GAR1, GTF2B, DHX38, PHF6, AIRIM, ELL, INTS4, AIP, WSB1, DCUN1D5, RB1, PEMT
